Organism: Canis lupus familiaris
Source: Gene Ontology annotations
Aspect: biological process
Evidence codes: IEA electronic annotation

Genes annotated directly: involved in, IEA (56):
A0A8I3MAX1 A0A8I3RTI6 A0A8I3MRN0 A0A8I3PCM6 A0A8I3S056 A0A8I3N826 TERF2 A0A8I3RP06 A0A8I3RTS3 A0A8I3PGY0 A0A8I3NR59 A0A8I3PKK5 A0A8I3Q0V8 A0A8I3NC32 A0A8I3RXR6 A0A8I3QJ55 A0A8I3MRU3 A0A8I3Q9P7 A0A8I3MNZ0 TERT A0A8I3PE16 A0A8I3RXJ6 A0A8I3PN30 A0A8I3S5F9 A0A8I3MXU3
A0A8I3S3Z8 A0A8I3RRJ0 A0A8I3MCM3 A0A8I3S9J4 A0A8I3NQC2 A0A8I3P9X6 A0A8I3PEE9 A0A8I3P5K7 A0A8I3QY77 A0A8I3N1G2 POLQ A0A8I3NWX3 A0A8I3N1F7 A0A8I3QJH4 A0A8I3NYA5 A0A8I3RSZ0 A0A8I3NAD0 A0A8I3NV24 A0A8I3MM17 A0A8I3RVL9 A0A8I3PND9 A0A8I3PCD0 A0A8I3NA25 A0A8I3PU77 A0A8I3PT40
A0A8I3QZC7 A0A8I3MQY8 A0A8I3ND54 A0A8I3PUD8 A0A8I3PM04 A0A8I3MH18

Further genes annotated to more specific terms (9):
ACD TEP1 WRAP53 HMBOX1 TERF1 XRCC5 NHP2 RAD50 DKC1

GO term: RNA-templated DNA biosynthetic process
A DNA biosynthetic process that uses RNA as a template for RNA-dependent DNA polymerases (e.g. reverse transcriptase) that synthesize the new strand.
Identifier: GO:0006278
Synonyms: RNA-dependent DNA biosynthetic process
Parent terms: is a DNA biosynthetic process
Child terms with annotated genes: telomere maintenance via telomerase (10)
